Adventitial cell, Skeletal muscle
Homo sapiens, CellMarker 2.0

Cell Ontology: CL:0002503
Papers: Isolation of blood-vessel-derived multipotent precursors from human skeletal muscle. Journal of visualized experiments : JoVE 2014 (PMID 25177794)
Tissue: Skeletal muscle
Condition: normal

Marker genes (4):
- CD34 (CD34 molecule): experiment (PMID 25177794)
- NCAM1 (neural cell adhesion molecule 1): reported as CD56; experiment (PMID 25177794)
- PECAM1 (platelet and endothelial cell adhesion molecule 1): reported as CD31; experiment (PMID 25177794)
- PTPRC (protein tyrosine phosphatase receptor type C): reported as CD45; experiment (PMID 25177794)
